Organism: Xenopus tropicalis
Source: Gene Ontology annotations
Aspect: biological process
Evidence codes: IBA biological aspect of ancestor; IEA electronic annotation

Genes annotated directly (1):
- pikfyve (phosphoinositide kinase, FYVE finger containing): acts upstream of or within, IEA

Genes annotated directly: involved in, IBA (9):
LOC100496148, lgals3, aplnr, LOC101733812, LOC116406955, cxcr2, agtr1, itgb2, agtr2

GO term: neutrophil chemotaxis
The directed movement of a neutrophil cell, the most numerous polymorphonuclear leukocyte found in the blood, in response to an external stimulus, usually an infection or wounding.
Identifier: GO:0030593
Parent terms: is a granulocyte chemotaxis; is a neutrophil migration
